Set: hmg-1.2
Species: Caenorhabditis elegans
Database: WormEnrichr library Gene Interaction Hubs BioGRID 2018
Set type: interaction partners of the named gene

Genes (19):
ark-1, bar-1, ced-10, daf-2, eaf-1, egl-15, eor-1, glp-1, let-23, let-60, let-756, lin-12, lin-25, mig-2, sel-12, sem-5, sma-6, sos-1, vab-1
